Organism: Candidozyma auris
Source: Gene Ontology annotations
Aspect: cellular component
Evidence codes: IEA electronic annotation

Genes annotated directly (2):
- B9J08_000294: part of, IEA
- CJI97_002002: part of, IEA

Further genes annotated to more specific terms (6):
B9J08_005361, CJI97_005444, B9J08_001320, B9J08_002988, CJI97_001284, CJI97_004936

GO term: histone acetyltransferase complex
A protein complex that possesses histone acetyltransferase activity.
Identifier: GO:0000123
Synonyms: histone acetylase complex
Parent terms: is a protein acetyltransferase complex; part of chromatin
Child terms with annotated genes: SAGA-type complex (3); H4 histone acetyltransferase complex (3)
